ERCC1 (Homo sapiens): relations recorded in curated interaction databases

ERCC1 interacts with ACAT1 (BioGRID) [PMID 26344197]; APP (BioGRID) [PMID 21244100]; AR (BIND) [PMID 16137620]; ATF2 (BIND) [PMID 15546613]; BLVRA (BIND) [PMID 16137620]; BRCA1 (IntAct/BioGRID) [PMID 29656893]; C15orf40 (BioGRID) [PMID 26344197]; CARM1 (BIND) [PMID 16137620]; CASS4 (IntAct) [PMID 31413325]; CDC5L (IntAct/BioGRID) [PMID 20467437]; CDC6 (BIND) [PMID 16109380]; CDC7 (BioGRID) [PMID 35271311]; CDK7 (BioGRID) [PMID 35271311]; CHRM5 (IntAct/BioGRID) [PMID 28298427]; CLDN11 (BIND) [PMID 15924147]; CREBBP (BIND) [PMID 15829968]; CTNNB1 (BIND) [PMID 15829968]; DCAF1 (IntAct) [PMID 24412650]; DCAF7 (BioGRID) [PMID 31493872]; DDB1 (IntAct) [PMID 24412650]; E2F4 (BIND) [PMID 11799067, 15525513, 15782160]; EGFR (IntAct/BioGRID) [PMID 24780295]; EME1 (IntAct) [PMID 24412650]; EP300 (BIND) [PMID 16137620]; ERCC4 (BIND/IntAct/DIP/BioGRID/HPRD) [PMID 8197175, 9013642, 9722633, 10413517, 11160918, 14706347 and 27 more].
ERCC1 interacts with FANCG (BioGRID) [PMID 20518486]; GAS8 (IntAct/BioGRID) [PMID 32296183]; GTF2H1 (BioGRID) [PMID 11259578]; H2BC10 (BioGRID) [PMID 34079125]; H2BC4 (BioGRID) [PMID 34079125]; H2BC6 (BioGRID) [PMID 34079125]; H2BC7 (BioGRID) [PMID 34079125]; H2BC8 (BioGRID) [PMID 34079125]; HERC2 (DIP) [PMID 26503038]; HMGA1 (BIND) [PMID 15924147]; JUN (BIND) [PMID 15546613]; KAT5 (BIND) [PMID 15829968]; KIF11 (BioGRID) [PMID 22353549]; KPNA1 (BioGRID) [PMID 33961781]; MAD2L1 (BioGRID) [PMID 18597777]; MAGIX (IntAct/BioGRID) [PMID 26186194, 28514442, 33961781]; MBD3 (BIND) [PMID 14633992]; MCM5 (BIND) [PMID 16109380]; MDC1 (IntAct/BioGRID) [PMID 29656893]; MECP2 (BIND) [PMID 14633992]; MED1 (BIND) [PMID 16137620]; MKRN3 (IntAct/BioGRID) [PMID 25416956]; MSH2 (BioGRID) [PMID 14706347]; MUS81 (IntAct/BioGRID) [PMID 24412650, 25538220, 28514442]; NCOA1 (BIND) [PMID 16137620].
ERCC1 interacts with NCOA2 (BIND) [PMID 16137620]; NCOA3 (BIND) [PMID 16137620]; ORC1 (BIND) [PMID 16109380]; ORC2 (BIND) [PMID 15910003, 16109380]; ORC4 (BIND) [PMID 16109380]; PDE9A (IntAct) [PMID 35914814]; PLK1 (IntAct/BioGRID) [PMID 32707033]; POLR2A (BIND/BioGRID) [PMID 15899964, 16916636]; PRPF19 (DIP) [PMID 26503038]; RAD52 (BioGRID/HPRD) [PMID 14734547]; RBL2 (BIND) [PMID 15525513]; RNF8 (IntAct/DIP) [PMID 26503038]; RPA1 (BioGRID) [PMID 24036546]; RPA2 (BioGRID) [PMID 24036546]; RPA3 (BioGRID) [PMID 24036546]; RUVBL1 (BIND) [PMID 15829968]; RUVBL2 (DIP) [PMID 26503038]; S100A6 (BioGRID) [PMID 33961781]; SERPINB13 (BIND) [PMID 15829968]; SIRT6 (BioGRID) [PMID 34244565]; SLX1A (IntAct/BioGRID) [PMID 19595721, 19596235, 28514442]; SLX1B (IntAct/BioGRID) [PMID 19595721, 19596235, 28514442]; SLX4 (IntAct/BioGRID/HPRD) [PMID 19595721, 19596235, 19596236, 21240275, 22902628, 23033263 and 9 more]; SLX4IP (IntAct/BioGRID) [PMID 26186194, 28514442, 31495888]; SP1 (BIND) [PMID 15838506].
ERCC1 interacts with SPDL1 (BioGRID) [PMID 30258100]; SPTA1 (BioGRID) [PMID 16889989]; TAF1 (BIND) [PMID 15899964, 15988478]; TAF10 (BioGRID) [PMID 22323595]; TAF12 (BioGRID) [PMID 22323595]; TAF6 (BioGRID) [PMID 22323595]; TAF7 (BioGRID) [PMID 22323595]; TBP (BIND/BioGRID) [PMID 16137620, 22323595]; TERF2 (HPRD) [PMID 19596236]; TOPBP1 (BioGRID) [PMID 26344197]; TP53 (BIND) [PMID 16009130]; TP53BP1 (IntAct/BioGRID) [PMID 29656893]; TP73 (BIND) [PMID 15893728]; TPR (DIP) [PMID 26503038]; TRIM63 (IntAct) [PMID 31391242]; TRMT2B (IntAct/BioGRID) [PMID 25416956]; TWF2 (BioGRID) [PMID 26344197]; UBL7 (IntAct/BioGRID/HPRD) [PMID 16189514, 25416956, 25910212]; UHRF1 (BioGRID) [PMID 25818288]; USHBP1 (IntAct/BioGRID) [PMID 25416956]; USP45 (BioGRID) [PMID 25538220, 30258100]; VPS37B (IntAct/BioGRID) [PMID 25416956, 31515488]; XPA (IntAct/DIP/BioGRID/HPRD) [PMID 7598728, 7876167, 7891694, 8197174, 8972858, 9013642 and 11 more]; XRCC5 (BIND) [PMID 15910003]; ZFC3H1 (IntAct/BioGRID) [PMID 28514442].
ERCC1 is in a complex with ERCC4 (IntAct/CORUM) [PMID 8197175, 9525876, 14681455, 14706347, 14734547, 16076955 and 3 more]; MSH2 (CORUM) [PMID 14706347]; RAD52 (CORUM) [PMID 14734547]; RPA1 (CORUM) [PMID 8972858]; XPA (CORUM) [PMID 8197175, 8972858].